# sudden cardiac death

Organism: Homo sapiens
Source: Harmonizome dataset GWASdb SNP-Phenotype Associations
Set type: phenotype
Association: gene-phenotype associations by manual GWAS curation
Measurement: genetic association by data aggregation from genome-wide association and other genetic association studies

The heart suddenly and unexpectedly stops beating resulting in death within a short time period (generally within 1 h of symptom onset). (Human Phenotype Ontology, HP_0001645)

Genes (309):
MYH6, AGXT2, DDAH1, KIAA1755, DNAJC21, CCDC141, CD46, SYT10, FADS1, BRIX1, RAD1, TTC23L, ZNF385B, MAML2, CHRM2, NKX2-5, CEP85L, SLC25A45, BAZ2B, GRIA1, SYDE2, BCL10, ESR1, KCTD1, FNDC3B,
RFX4, CPNE8, ACYP2, C1orf52, TFPI, AP1G2, DEGS2, LOC646626, RBFOX1, FAM149B1, PDE11A, ATF1, ARL5B, MARCHF10, CHRNB4, PLCE1, C1GALT1, LOC650157, PARP4, COL24A1, CPNE5, SNX29, ERBB4, TANC1, CISD2,
PEBP4, HAVCR2, TMEM135, PADI3, SPEF2, SLC35F1, ACTN4, CLSTN2, CDH4, RNF103-CHMP3, SUSD1, SLC10A7, CNTN5, SYCP2L, RAP1GAP2, ARHGAP25, ZCCHC24, ADAM17, SIN3A, GIGYF1, OFCC1, KCNMA1, LNPK, TMEFF2, RSPH6A,
CLCNKA, YWHAQ, THSD4, NUCKS1, SLCO3A1, PTPN13, CHL1, TCF7L2, GALNT13, CACNA2D1, RAI14, OSBP2, DCP1A, ZNF536, GPC6, SERPINI1, LRP1B, TMEM26, MCOLN2, SMAD3, CDH13, EPC1, PYGB, IAH1, DAB2IP,
TMEM132D, ASAP2, FABP7, CA10, EFNA5, PTPRT, ARRB1, PRKCA, PRKG1, MAPK1, ZNF385D, ST8SIA2, DOCK4, ITPR2, MAGI1, NGEF, CHD6, CMYA5, KIAA1549L, PIEZO2, ARID5B, CTNNA2, LDLRAD4, SPSB1, ELAVL2,
TP73, RSAD2, WDR86, LGALS4, CNPY3, ASS1, CARINH, SELENOI, LDAH, RASGRF1, ARHGEF3, LPAR6, NCEH1, TK1, PTK2, MYH11, MAP2, ANKRD33B, MBD5, PLSCR4, ROCK2, ZFPM2, CADPS, CACNA1C, PARP12,
PART1, C1S, CDHR3, VWA3B, GALNT17, EBF1, SLC38A8, CSMD1, RALYL, NFIB, TENM4, HS3ST4, P2RX7, MCPH1, LAMA1, KLHL21, MTPN, KCNIP4, NALF1, GABRR1, USP6NL, CPQ, SEC31B, KLHL1, ALK,
TCF21, TGFB2, TMEM87B, LINGO2, ITGA1, NCOA1, ORC4, MAP3K5, CACNB2, PPP2R2B, ITGA9, SERPINB11, HSD17B12, GAD1, CYFIP2, RAB40C, EML6, ACTA2, SGCZ, ALG9, TCF7L1, NKAIN2, FSTL1, PIGQ, STAT3,
SSUH2, LAMB1, PPM1H, PTPRM, TASP1, CDKL1, FAS, COL13A1, CDKN1A, UBE3C, ZBTB16, BLOC1S5-TXNDC5, TMEM232, RNLS, ANTXR1, KRT13, ZNF516, TNFRSF10D, CLMN, AGPAT5, NCALD, TRIM67, SEPTIN9, OPCML, DLG2,
GRM5, VAV3, CD48, TRPM5, FAXC, HEG1, TMC3, PIP5K1B, IMPA2, SULT2A1, SORBS1, LOC285768, ROR2, RBM20, IDE, ATP1A2, NLRP11, MYO16, NRG3, ZEB2, PCNX2, SDHA, PCSK5, OCA2, CHRNA5,
SPEG, SPHKAP, ADORA3, LOC100131691, HTRA1, LOC441035, B3GAT1-DT, TET3, LYAR, NAV2, SPEN-AS1, CRYAB, SOAT1, CENPO, TAFA2, SCN10A, POU6F2, PAK5, FAM47E, LAPTM4B, RAPGEF3, NACA, PRPF3, NCKIPSD, FXN,
DHX33, OR2L13, WT1, WNK2, RAB3GAP1, FSTL5, SNTG1, KCNC2, EPHB1, OR1I1, TLK1, ANK3, PKHD1, CDH8, PRDM16, BUB1B, IGFBP7, DARS1, C8orf34, ABAT, IRS1, LRFN5, SPTA1, IP6K2, MMS19,
HGD, FARS2, CHRM3, NMNAT2, ADAMTS18, MSI1, PPP4C, NAE1, SLC25A20

Link: http://jjwanglab.org/gwasdb/gwasdb2/gwasdb2/go_trait/HP:0001645
